GO term: mitochondrial promoter sequence-specific DNA binding
Species: Candida albicans SC5314
Database: Gene Ontology annotations
Description: Binding to a DNA region that controls the transcription of the mitochondrial DNA.
Identifier: GO:0001018
Parent terms: is a transcription cis-regulatory region binding
Aspect: molecular function
Evidence codes: IBA biological aspect of ancestor; IEA electronic annotation

Genes annotated directly (2):
- CAALFM_C702160WA (uncharacterized protein): enables, IBA
- RPO41 (DNA-directed RNA polymerase): enables, IEA; IBA
